microRNA: gga-miR-10a-3p
Species: Gallus gallus
Database: miRDB v6.0
Method: targets predicted by MirTarget, scored from 50 to 100; a score above 80 is most likely real

Predicted targets, score 80 to 90 (3):
ABRA, ETAA1, NFIB

Transcript models since retired from RefSeq, score 80 or more (4):
XM_015280077, XM_015280079, XM_015280081, XM_015280082
